# oxaloacetate tautomerase activity

Organism: Aspergillus nidulans FGSC A4
Source: Gene Ontology annotations
Aspect: molecular function
Evidence codes: IEA electronic annotation

Catalysis of the reaction: oxaloacetate = enol-oxaloacetate.

Genes annotated directly: enables, IEA (5):
- ANIA_09031 (fumarylacetoacetate hydrolase family protein)
- ANIA_05782 (fumarylacetoacetate hydrolase family protein)
- ANIA_02930 (fumarylacetoacetate hydrolase family protein)
- ANIA_10612 (fumarylacetoacetate hydrolase family protein)
- ANIA_02777 (bifunctional fumarylacetoacetate hydrolase/alpha/beta hydrolase family protein)

Identifier: GO:0050163
Parent terms: is a intramolecular oxidoreductase activity, interconverting keto- and enol-groups
